Set: Healing Ulcer
Species: Homo sapiens
Database: Harmonizome dataset DisGeNET Gene-Disease Associations
Link: https://www.disgenet.org/browser/0/1/0/C0333293
Set type: disease
Association: gene-disease associations curated from genetic association studies
Measurement: genetic association by data aggregation from genome-wide association and other genetic association studies

Genes (41):
TNF, CXCR4, EGFR, GAST, PCNA, HGF, TGFB1, SPAG11A, IL11, VEGFA, ACTB, SPAG11B, KDR, GH1, PTGS2, DPP4, CXCR2, HFE, PTGER2, FGF4, MPO, IL1B, MT-CO2, PDGFC, CTNNB1,
LEP, EZR, HIF1A, FGF2, CYP2C19, FGF13, MMP7, DRD2, NFE2L2, DRD3, MMP2, MET, MMP9, MUC5AC, NOS1AP, EGF
